Organism: Danio rerio
Source: ZFIN single-gene phenotypes, by affected structure or process
Aspect: zebrafish anatomy

Genes whose perturbation gives this phenotype (11):
- myod1 (myogenic differentiation 1): (aplastic) WT + MO1-myod1 ZDB-PUB-090123-2; (decreased amount) WT + MO1-myod1 ZDB-PUB-061010-9
- six1a (SIX homeobox 1a): (skeletal muscle tissue development decreased process quality) i135Tg + MO1-six1a ZDB-PUB-130312-23
- mkxa (mohawk homeobox a): (decreased amount) WT + MO1-mkxa + MO4-tp53 ZDB-PUB-091221-25
- myf5 (myogenic factor 5): (decreased amount) WT + MO1-myf5 ZDB-PUB-061010-9
- popdc2 (popeye domain cAMP effector 2): (hypoplastic) zf13Tg + MO1-popdc2 + MO2-popdc2 ZDB-PUB-120202-12; (malformed) zf13Tg + MO1-popdc2 + MO2-popdc2 ZDB-PUB-120202-12
- myo18b (myosin XVIIIB): (skeletal muscle myofibril disorganized) myo18b<pc26/pc26> (TU) ZDB-PUB-170121-6; (skeletal muscle myofibril decreased amount) myo18b<pc25/pc25> (TU) ZDB-PUB-170121-6; (skeletal muscle myofibril undulate) myo18b<pc25/pc25> (TU) ZDB-PUB-170121-6
- myog (myogenin): (aplastic) WT + MO1-myog ZDB-PUB-090123-2
- six1b (SIX homeobox 1b): (skeletal muscle tissue development decreased process quality) i135Tg + MO4-six1b ZDB-PUB-130312-23
- gau: (malformed) gau<rk16/rk16> ZDB-PUB-090422-9
- wdr1 (WD repeat domain 1): (malformed) wdr1<t31103/t31103> ZDB-PUB-190902-21
- prdm1a (PR domain containing 1a, with ZNF domain): (morphology) prdm1a<tp39/tp39> ZDB-PUB-080519-4

Further genes annotated to more specific terms (50):
twist2 hsp90aa1.1 tln1 rnf2 msc hspb1 capzb gfra3 rbm24b ric1 ctcf barx1 wls smyd1b pcgf1 unc45b wnt9a kmt2d hel scxa aldh1a2 thraa myoc cyp26b1 eya1
gdf3 mef2ca mob4 cdkn1ca npl gpc4 wnt5b esrra psmb1 pitx2 lmod3 pax3b met tbx1 tcf21 ext2 noc3l edn1 tmod4 pax3a ret rbm24a artnb chn meox1

Phenotype: cephalic musculature
Musculature system of the pharyngeal and head regions.
Identifier: ZFA:0000328
Parent terms: is a musculature system
Child terms with annotated genes: extraocular musculature (11); pharyngeal musculature (42); head muscle (51)
